# structural constituent of postsynaptic actin cytoskeleton

Organism: Bos taurus
Source: Gene Ontology annotations
Aspect: molecular function
Evidence codes: IBA biological aspect of ancestor; IEA electronic annotation

The action of a molecule that contributes to the structural integrity of a postsynaptic actin cytoskeleton.

Genes annotated directly (4):
- ACTG1 (actin gamma 1): enables, IBA
- ACTBL2 (actin beta like 2): enables, IBA
- ACTB (actin beta): enables, IBA; IEA
- ACTL8 (actin like 8): enables, IBA

Identifier: GO:0098973
Parent terms: is a structural constituent of cytoskeleton; is a structural constituent of postsynapse
